# MSK1

Organism: Homo sapiens
Source: Harmonizome dataset Kinase Library Serine Threonine Kinome Atlas
Set type: kinase
Association: substrate-kinase associations from high-thorughput phosphoproteomics data
Measurement: protein phosphorylation by PSPA

ribosomal protein S6 kinase, 90kDa, polypeptide 5.  (NCBI Entrez Gene Database, 9252)

Genes (100):
- KIF23 (kinesin family member 23)
- HECTD1 (HECT domain E3 ubiquitin protein ligase 1)
- CACNA1C (calcium voltage-gated channel subunit alpha1 C)
- TTN (titin)
- NCOR2 (nuclear receptor corepressor 2)
- NCOR1 (nuclear receptor corepressor 1)
- OSBPL5 (oxysterol binding protein like 5)
- IER2 (immediate early response 2)
- HUWE1 (HECT, UBA and WWE domain containing E3 ubiquitin protein ligase 1)
- MIIP (migration and invasion inhibitory protein)
- CD163L1 (CD163 molecule like 1)
- NCBP1 (nuclear cap binding protein subunit 1)
- MED14 (mediator complex subunit 14)
- ORAI1 (ORAI calcium release-activated calcium modulator 1)
- EHBP1L1 (EH domain binding protein 1 like 1)
- ATF7 (activating transcription factor 7)
- IRS1 (insulin receptor substrate 1)
- IRS2 (insulin receptor substrate 2)
- PDE3B (phosphodiesterase 3B)
- ARHGEF17 (Rho guanine nucleotide exchange factor 17)
- RET (ret proto-oncogene)
- SCAF1 (SR-related CTD associated factor 1)
- ARHGAP11A (Rho GTPase activating protein 11A)
- WNK1 (WNK lysine deficient protein kinase 1)
- EPS8L2 (EPS8 signaling adaptor L2)
- SIK2 (salt inducible kinase 2)
- MYH15 (myosin heavy chain 15)
- DMXL1 (Dmx like 1)
- SASH1 (SAM and SH3 domain containing 1)
- ALKBH5 (alkB homolog 5, RNA demethylase)
- RECQL4 (RecQ like helicase 4)
- HIVEP1 (HIVEP zinc finger 1)
- ZNF687 (zinc finger protein 687)
- LTF (lactotransferrin)
- RASD2 (RASD family member 2)
- TBC1D30 (TBC1 domain family member 30)
- DGUOK (deoxyguanosine kinase)
- PLEKHA5 (pleckstrin homology domain containing A5)
- DEPDC5 (DEP domain containing 5, GATOR1 subcomplex subunit)
- CTR9 (CTR9 component of Paf1/RNA polymerase II complex)
- AKAP12 (A-kinase anchoring protein 12)
- ARHGEF5 (Rho guanine nucleotide exchange factor 5)
- MVD (mevalonate diphosphate decarboxylase)
- GOLGA3 (golgin A3)
- KDM3B (lysine demethylase 3B)
- LURAP1 (leucine rich adaptor protein 1)
- PCLO (piccolo presynaptic cytomatrix protein)
- ATR (ATR checkpoint kinase)
- ING5 (inhibitor of growth family member 5)
- SLC8B1 (solute carrier family 8 member B1)
- SBSPON (somatomedin B and thrombospondin type 1 domain containing)
- TMEM131 (transmembrane protein 131)
- MIDEAS (mitotic deacetylase associated SANT domain protein)
- POLR3C (RNA polymerase III subunit C)
- DVL2 (dishevelled segment polarity protein 2)
- PRKD1 (protein kinase D1)
- SALL3 (spalt like transcription factor 3)
- AQP2 (aquaporin 2)
- GRK7 (G protein-coupled receptor kinase 7)
- HSD17B11 (hydroxysteroid 17-beta dehydrogenase 11)
- SRCAP (Snf2 related CREBBP activator protein)
- LYL1 (LYL1 basic helix-loop-helix family member)
- KCNN2 (potassium calcium-activated channel subfamily N member 2)
- DSP (desmoplakin)
- GPATCH2 (G-patch domain containing 2)
- FKBP15 (FKBP prolyl isomerase family member 15)
- GAS2L1 (growth arrest specific 2 like 1)
- RIPK1 (receptor interacting serine/threonine kinase 1)
- CEP128 (centrosomal protein 128)
- DDA1 (DET1 and DDB1 associated 1)
- USP6NL (USP6 N-terminal like)
- PLCL1 (phospholipase C like 1 (inactive))
- CDCA2 (cell division cycle associated 2)
- FBXO41 (F-box protein 41)
- RARG (retinoic acid receptor gamma)
- VANGL1 (VANGL planar cell polarity protein 1)
- PPP1R12A (protein phosphatase 1 regulatory subunit 12A)
- BRAF (B-Raf proto-oncogene, serine/threonine kinase)
- KIF1C (kinesin family member 1C)
- PPIP5K2 (diphosphoinositol pentakisphosphate kinase 2)
- ZFC3H1 (zinc finger C3H1-type containing)
- NELFA (negative elongation factor complex member A)
- PFKFB2 (6-phosphofructo-2-kinase/fructose-2,6-biphosphatase 2)
- SETD2 (SET domain containing 2, histone lysine methyltransferase)
- BEGAIN (brain enriched guanylate kinase associated)
- RASSF1 (Ras association domain family member 1)
- PYGM (glycogen phosphorylase, muscle associated)
- PYGL (glycogen phosphorylase L)
- PYGB (glycogen phosphorylase B)
- GRIN1 (glutamate ionotropic receptor NMDA type subunit 1)
- MPIG6B (megakaryocyte and platelet inhibitory receptor G6b)
- ATOSB (atos homolog B)
- RSBN1 (round spermatid basic protein 1)
- ARHGAP21 (Rho GTPase activating protein 21)
- STK11IP (serine/threonine kinase 11 interacting protein)
- IL1RAP (interleukin 1 receptor accessory protein)
- ASH1L (ASH1 like histone lysine methyltransferase)
- USP34 (ubiquitin specific peptidase 34)
- PPFIBP1 (PPFIB scaffold protein 1)
- SPEG (striated muscle enriched protein kinase)
